# ovarian dysgenesis 10

Organism: Homo sapiens
Source: Rat Genome Database disease ontology annotations
Evidence codes: IAGP association of genotype and phenotype

A 46 XX gonadal dysgenesis characterized by primary amenorrhea and absent puberty that has material basis in homozygous mutation in the ZSWIM7 gene on chromosome 17p12.

Genes annotated directly (1):
- ZSWIM7 (zinc finger SWIM-type containing 7): IAGP from ClinVar; IAGP from OMIM

Identifier: DOID:0061014
Synonyms: ODG10
Parent terms: is a autosomal recessive disease; is a 46 XX gonadal dysgenesis
